GO term: rRNA processing
Species: Canis lupus familiaris
Database: Gene Ontology annotations
Description: Any process involved in the conversion of a primary ribosomal RNA (rRNA) transcript into one or more mature rRNA molecules.
Identifier: GO:0006364
Parent terms: is a RNA processing; is a rRNA metabolic process; part of ribosome biogenesis
Child terms with annotated genes: rRNA modification (31); maturation of 5.8S rRNA (51); maturation of LSU-rRNA (36); endonucleolytic cleavage of tricistronic rRNA transcript (SSU-rRNA, 5.8S rRNA, LSU-rRNA) (31); maturation of 5S rRNA (1); rRNA 5'-end processing (8); maturation of SSU-rRNA (59); rRNA 3'-end processing (15)
Aspect: biological process
Evidence codes: IBA biological aspect of ancestor; IEA electronic annotation; ISS sequence or structural similarity

Genes annotated directly (1):
- RPL27 (ribosomal protein L27): involved in, IEA; ISS

Genes annotated directly: involved in, IEA (58):
- A0A8I3MWI6
- A0A8I3N0M8
- BOP1 (BOP1 ribosomal biogenesis factor)
- BRIX1 (biogenesis of ribosomes BRX1)
- DCAF13 (DDB1 and CUL4 associated factor 13)
- DDX27 (DEAD-box helicase 27)
- DIMT1 (DIM1 rRNA methyltransferase and ribosome maturation factor)
- DIS3 (DIS3 homolog, exosome endoribonuclease and 3'-5' exoribonuclease)
- DROSHA (drosha ribonuclease III)
- ERI1 (exoribonuclease 1)
- FBL (fibrillarin)
- FBLL1 (fibrillarin like rRNA 2'-O-methyltransferase 1)
- FTSJ3 (FtsJ RNA 2'-O-methyltransferase 3)
- GEMIN4 (gem nuclear organelle associated protein 4)
- HEATR1 (HEAT repeat containing 1)
- LAS1L (LAS1 like ribosome biogenesis factor)
- LOC478072 (probable dimethyladenosine transferase)
- METTL5 (methyltransferase 5, N6-adenosine)
- MPHOSPH10 (M-phase phosphoprotein 10)
- MRM1 (mitochondrial rRNA methyltransferase 1)
- MRM3 (mitochondrial rRNA methyltransferase 3)
- MTREX (Mtr4 exosome RNA helicase)
- NOL6 (nucleolar protein 6)
- NOP2 (NOP2 nucleolar protein)
- NVL (nuclear VCP like)
- PDCD11 (programmed cell death 11)
- PELP1 (proline, glutamate and leucine rich protein 1)
- PIH1D1 (PIH1 domain containing 1)
- PIN4 (peptidylprolyl cis/trans isomerase, NIMA-interacting 4)
- POP4 (POP4 homolog, ribonuclease P/MRP subunit)
- POP7 (POP7 homolog, ribonuclease P/MRP subunit)
- PPAN (peter pan homolog)
- PWP1 (PWP1 homolog, endonuclein)
- RBFA (ribosome binding factor A)
- REXO4 (REX4 homolog, 3'-5' exonuclease)
- RNase_MRP
- RPF1 (ribosome production factor 1 homolog)
- RPF2 (ribosome production factor 2 homolog)
- RPL14 (ribosomal protein L14)
- RPS16 (ribosomal protein S16)
- RPS25 (ribosomal protein S25)
- RPS28 (ribosomal protein S28)
- RPS7 (ribosomal protein S7)
- RRP1 (ribosomal RNA processing 1)
- RRP15 (ribosomal RNA processing 15 homolog)
- RRP1B (ribosomal RNA processing 1B)
- RRP7 (ribosomal RNA processing 7 homolog)
- RRP8 (ribosomal RNA processing 8)
- RRP9 (ribosomal RNA processing 9, U3 small nucleolar RNA binding protein)
- TBL3 (transducin beta like 3)
- TFB1M (transcription factor B1, mitochondrial)
- TSR3 (TSR3 ribosome maturation factor)
- UTP11 (UTP11 small subunit processome component)
- UTP18 (UTP18 small subunit processome component)
- UTP20 (UTP20 small subunit processome component)
- UTP25 (UTP25 small subunit processome component)
- WDR55 (WD repeat domain 55)
- YBEY (ybeY metalloendoribonuclease)

Genes annotated directly: involved in, IBA; IEA (12):
A0A8I3NUP4, RPS27, MRTO4, WDR74, NOP53, LOC606831, WDR18, BYSL, IMP3, BUD23, DDX47, PIH1D2

Genes annotated directly: involved in, IEA; IBA (6):
EBNA1BP2, ESF1, IMP4, UTP14A, UTP15, WDR36

Genes annotated directly: involved in, IBA (11):
- A0A8I3N4X8
- A0A8I3Q4U6
- A0A8I3Q6C9
- A0A8I3S6U7
- DDX10 (DEAD-box helicase 10)
- DDX49 (DEAD-box helicase 49)
- LOC100855683 (40S ribosomal protein S27-like)
- LOC111095093 (40S ribosomal protein S27-like)
- LOC119869157 (40S ribosomal protein S27-like)
- MYEF2 (myelin expression factor 2)
- NSUN2 (NOP2/Sun RNA methyltransferase 2)

Complexes and other annotated entities (1):
- familiaris (dog) mitochondrial RNA-processing endoribonuclease RNA component: involved in, IEA

Further genes annotated to more specific terms (113):
A0A8I3MH57, A0A8I3MS79, A0A8I3MSL0, A0A8I3MSN1, A0A8I3N7K4, A0A8I3NR01, A0A8I3NSI9, A0A8I3P6U7, A0A8I3P7N2, A0A8I3P934, A0A8I3PA60, A0A8I3PA66, A0A8I3PC64, A0A8I3PHX4, A0A8I3PLT9, A0A8I3PX95, A0A8I3PXJ2, A0A8I3Q8U4, A0A8I3Q8V1, A0A8I3QM43, A0A8I3S3E7, A0A8I3S4W9, AATF, ABT1, ALG9,
BMS1, C1D, DDX18, DDX52, DDX55, DHX37, DKC1, EMG1, ERI2, EXOSC1, EXOSC10, EXOSC2, EXOSC3, EXOSC4, EXOSC7, EXOSC8, EXOSC9, FCF1, KRI1, LOC100856351, LOC100856611, LOC102151399, LOC119866623, LOC119867648, LOC119876347,
LOC609886, LOC610048, LSM6, MAK16, METTL15, METTL16, METTL25B, MPHOSPH6, NAT10, NGDN, NHP2, NOB1, NOC4L, NOL10, NOL11, NOL9, NOP10, NOP14, NOP9, NSUN3, NSUN5, NSUN6, PES1, POP1, PRKDC,
PWP2, RBM34, RCL1, REXO1, REXO6, RIOK1, RIOK2, RIOK3, RPL35, RPL7, RPL7A, RPL7L1, RPP40, RPS13, RPS19, RPS21, RPUSD1, RPUSD2, RPUSD3, RPUSD4, RRS1, SART1, SDE2, SLX9, SRFBP1,
TFB2M, TRMT112, URB1, UTP23, UTP3, UTP4, UTP6, WDR12, WDR3, WDR43, WDR46, ZCCHC4, ZNHIT6
